Organism: Homo sapiens
Source: ChEA3 tissue library, heart
Content: genes co-expressed with the factor in samples of this tissue

Co-expressed genes (300):
RPRD2 RBSN RNF38 MRTFB NR2C2 ZNF318 RBM33 VEZF1 SEC24B EMSY XPO7 GUF1 MARCHF6 FOXJ2 ABI2 KBTBD2 OGA NR2C1 EPC2 COX15 BICRAL KANSL1 UBE4A TNRC6A RBM28
ZCCHC14 TFDP2 AFF1 ZNF507 ZFR AGO4 DYRK1A MTNAP1 ETV3 MSI2 CNOT4 USP7 WDR20 ARMC8 RIC8B KIAA1143 PRPF8 ERC1 MLLT10 SUDS3 GPATCH8 ZNF776 OGT SON ZKSCAN8
LRCH1 UBN2 KIF1B NCOA2 FAN1 ZNF587 ZNF33A HIPK1 ELF2 DDHD2 CCNT2 ZNF532 GIGYF2 ERMP1 PHF10 CEP95 FBXO34 SUPT7L PHACTR4 SPG11 MSL2 SATB1 MTOR NCBP3 SP1
OTUD4 RAPGEF2 GALC CRYZL1 RCOR3 PIK3C2B CLPX MTPAP MTR NUP153 ARHGEF9 GATAD2B ATXN2 SOCS7 ZNF592 FAM120B DCAF1 CRKL ANKRD17 ZNF445 DZIP3 FAM193A ALS2 SSBP2 ICE1
DCAF5 LATS1 SETD2 CDK5RAP2 MDM4 BTRC HEATR6 CAPN7 N4BP1 PTCD2 ZNF577 RREB1 TJP1 PURB KMT5B PPP4R3A SYNJ1 MED17 NUP98 TNRC6C ATG14 ZNF606 ICE2 POGK MAP2K4
MGAT5 RBAK BMPR1A TEAD1 SLK USP46 QRSL1 C8orf44 ATF7IP PJA2 ALG13 YIPF6 PIK3R4 KPNA4 TCEANC2 KIF21A ZNF664 RPRD1B VEZT TNKS SETDB2 CLASP1 ZSCAN30 FBXW11 GPALPP1
IPO7 YY1AP1 ASXL2 MYSM1 TMED8 ENOSF1 TAF9B SCAF8 ANKMY2 WDFY2 INPP4A USP4 CEP104 ZXDC TTI1 STARD7 TAF4 SERTAD2 RSPH3 BRD10 POLR2B RAVER2 RNF34 ZBTB26 HIP1
SYNRG EIF4G2 PRMT3 ATL2 MPDZ PIP4K2B TRPC1 FBXO21 OTULIN ZNF266 TOMM70 C2orf68 SLC38A1 RBM26 TENT2 AP5M1 ZNF623 BCAS3 GRK3 SIN3A UBR7 OTUD3 OSBP KANSL2 ULK2
HIF1AN AMER1 PRKAB2 ATP11A TRMT10B DMTF1 USP38 PHF12 DIDO1 GIT2 ATE1 USP25 PCCA MIDEAS ITCH PRDM2 WDR48 PRDM10 DENND11 SNX1 MED1 FMR1 KLHDC10 POLR2D RNF144A
ZNF7 RBL2 NIPBL ZSCAN26 NCOA6 ZSCAN25 NSUN4 TAMM41 DHX35 ANKRD10 TADA1 EPM2AIP1 ZNF16 ZNF431 PRP4K PTPN21 ZFYVE16 UFL1 HTT PNISR MTMR9 TTC17 AKAP11 NOL9 SPIN1
TUT4 MAPK8 SENP2 CUL4A PEX13 ZCCHC4 MTRF1 GZF1 ALDH3A2 DPP8 LRRFIP1 WASL MOB1B ARFGEF2 ZDHHC17 STAU1 RNF111 HTATSF1 ZNF480 MAP3K4 CBFA2T2 ZNF548 THAP12 COG3 VPS36
FAM120C WNK1 PHAF1 DIXDC1 PPP2R5C ALG9 PBX1 CEP43 DRC3 BTBD7 RRP15 CHD2 MEF2A SENP5 LRRC57 DUSP16 NAPB EIF4EBP2 LUC7L BAZ1B UBE2G1 LMBR1 MRPS30 TADA2A MAGI1

Transcription factor: FOXJ3 (forkhead box J3)
